Transcription factor: ZNF827 (zinc finger protein 827)
Species: Homo sapiens
Database: ChEA3 tissue library, circulatory
Content: genes co-expressed with the factor in samples of this tissue

Co-expressed genes (300):
SKI, EIF4G3, TIMP2, SYVN1, BCL9, RP11-438L7.3, DVL3, UBQLN2, BCL9L, PACS1, SYNPO, CH17-5A7.1, RP4-576H24.4, NPAS4, EPB41L1, MMP2, CNOT6LP1, DCAF5, SIM2, NKX3-2, UTP14C, CDKN2B, GALNT10, FAM168A, PDE4A,
PPP3R1, PI16, HGSNAT, ITGA11, KCTD21, MN1, ZHX2, MCU, CREB3L2, ADAMTS10, SEC24D, NFIX, VANGL2, SLC31A1, SH3PXD2A, VDR, AC138969.4, AEBP1, KSR1, RPRD2, SPARC, SIDT2, TSPAN2, ZNF275, FOXJ2,
KCTD11, TAB2, CTIF, FBXL22, ANKRD11, RUNX2, DACT1, RP11-1212A22.4, TBC1D20, TSHZ3, TNS3, PCDHGA3, RASL11B, COL16A1, NKAIN4, TMEM214, SYTL5, LTBP3, PTGS1, NXPE2, DSTN, SUSD6, ADAM12, GLI2, FN1,
BMP1, DPYSL3, PRRC1, FGF11, PCDHGB5, ALDH1L2, VPS39, RGP1, PARVA, MEOX1, FBLN5, BGN, SC5D, VAPB, GXYLT2, ZDHHC9, PCDHB6, GLIS3, SESN2, FTH1P12, TGFB2, MFAP3L, FTH1P23, TGFBI, ZMIZ1,
BET1L, RP11-169K16.8, SULF1, SRPRA, SMARCA1, SSH1, ZFHX4, RAB5B, CUX1, PKNOX2, IGFBP7, RP11-903H12.5, ASNSP1, EDIL3, SNX19, GOPC, RUSC2, PPFIA1, UNC5B, ADGRA2, LL0XNC01-116E7.4, SEPTIN6, B4GALT1, MINAR1, TMEM92,
SEC63, SRF, RP11-274B21.2, BDNF, MRTFA, CACNG7, RP11-48O20.5, SALL2, PABPC1P4, C6orf89, CDH2, GPR107, SHOX2, GBF1, BACE1, RAB30, SLC17A5, WNT11, RP11-259P6.3, RNF11, AFAP1, PHF2, ZNF503, SSC5D, DNAJC22,
RWDD2A, SIPA1L1, ZNF561, ANKK1, IL11, RP11-691N7.6, HEG1, GNA12, DNAJB5, CD200, ZFPM2, KIAA1755, KIF26B, AHCYL1, PCED1B, TMEM8B, GPRC5B, SEC16A, ACVR1, ATP2C1, AGPAT1, LTBP2, FGFRL1, ADM2, ABHD4,
PAPPA, MC4R, CILP, TEAD1, CLEC18B, BCORL1, ADCY7, MYADM, FBXL21P, TCIM, RFX7, CNTNAP1, TAB3, ZBTB4, RPSAP8, C3, ARHGEF40, RPL23AP53, RP11-364B6.2, AC105342.1, CNN1, RHCE, NXPH4, GORASP2, ERC1,
MEF2D, UBE2H, ZFAND3, AZIN2, NPTN, CTB-60B18.15, PCDHGA4, CREB3L1, CHAC1, PRKCI, FAM229B, CSDC2, FMO4, RRBP1, BAMBI, EMILIN1, MAGED1, CLIP3, STK38, MNT, NTF4, ROBO1, INHBE, CNOT12, KLF7,
GPC6, PCDHGA2, CTC-451P13.1, SLC35E1, MAPRE3, TEAD3, CYS1, SLC39A7, KRT18P14, NLRP1, MTND4P9, SHLD2P1, B3GNT9, PIP4P2, EFEMP2, MSNP1, NDST1, AP000344.4, SUPT3H, FKBP14, PTGIS, TMEM263, NIPA1, LMCD1, GLIPR1,
CAP2, SEZ6L2, CTC-484M2.1, FTH1P15, RP11-29H23.5, LDHAP5, WNK4, RPE65, TGOLN2, TMEM87B, RBFOX2, GLIS1, LRRFIP1P1, YLPM1, NKX2-2, SNRPCP2, CHRD, TCAF1, IDS, NPIPA7, CCDC74BP1, MFAP5, RERE, FSTL1, MLXIP,
RP11-342F17.2, PPARD, PLBD2, CACNG8, ACTN1, NPR2, FGF21, CALD1, PGRMC2, CNGA1, AMIGO2, KIAA0232, ANXA4, PAK3, CTB-47B8.5, CYB5R2, GPX8, CABP7, BMS1P16, CFAP96, HMGB1P11, GALNT2, NBPF11, TPT1P4, OR7E7P
